Transcription factor: Ar (androgen receptor) (part 3 of 4)
Species: Mus musculus
Database: UniBind robust binding sites
Method: ChIP-seq peaks with a well-placed motif match, within 1000 bases of a transcription start site; from most of the collection's experiments

Genes with a site, most supported first, continued:
Esyt1, Gm29585, Rpl41, Mir6917, Erbb3, Bloc1s1, Gm9560, Drg1, Gm11944, Pik3ip1, Limk2, Rnf185, 8430429K09Rik, Gm11945, Morc2a, Tug1, Gm24013, Osbp2, Gal3st1, Castor1, Lif, Gm24958, ENSMUSG00000104880, Znrf3, Urgcp,
Ykt6, Ddx56, Zmiz2, H2az2, Ccm2, Gm24000, Gm11976, Igfbp1, Tns3, Cobl, Egfr, ENSMUSG00000104244, Gm37439, Actr2, Rab1a, Cep68, Slc1a4, Aftph, Lgalsl, Gm12037, Ugp2, Gm12043, ENSMUSG00000093168, Tmem17, Gm20456,
B3gnt2, ENSMUSG00000092626, Zrsr1, ENSMUSG00000085665, Usp34, Ahsa2, 1700030C12Rik, Gm47279, Sanbr, Pus10, Pex13, Rel, ENSMUSG00000085167, Pnpt1, Rtn4, Eml6, Sptbn1, Gpr75, Gm12106, Cpeb4, Nprl3, Ubtd2, Gm12116, Ranbp17, Gabrp,
4930469K13Rik, Pank3, Nudcd2, Hmmr, Gabra1, Ccnjl, Gm12162, Lsm11, Cdk2ap1rt, Mgat1, Mapk9, Mrnip, Maml1, Cby3, Grm6, Gm12661, Hnrnpab, N4bp3, D930048N14Rik, ENSMUSG00000084744, Xtbd1, Cdkl3, ENSMUSG00000086395, Gm12212, Rad50,
Mir7671, Fnip1, Cdc42se2, Lyrm7, Anxa6, Gm2a, Slc36a1, ENSMUSG00000081107, Glra1, Galnt10, Sap30l, 2010001A14Rik, ENSMUSG00000089280, Larp1, Sh3bp5l, Zfp39, ENSMUSG00000086063, Rnf187, Trim17, H2ac25, H2bc26, ENSMUSG00000106175, Iba57, Guk1, 2310033P09Rik,
ENSMUSG00000072898, Snap47, Jmjd4, Or2aa1, Mprip, Cops3, Med9, Med9os, Rasd1, Pemt, Rai1, Srebf1, Llgl1, Top3a, Smcr8, ENSMUSG00000081578, Dhrs7b, Slc47a2, Rnf112, B9d1, ENSMUSG00000060808, Akap10, Ncor1, Ubb, ENSMUSG00000087120,
Trpv2, Lrrc75a, Mmgt2, Tvp23b, Pmp22, Cox10, ENSMUSG00000087497, Elac2, Adprm, Sco1, Usp43, ENSMUSG00000055134, Ntn1, Myh10, Slc25a35, Ctc1, Borcs6, ENSMUSG00000072809, Alox8, Kcnab3, Chd3, Cyb5d1, Naa38, Wrap53, Trp53,
Tnfsf13os, ENSMUSG00000081333, Polr2a, Zbtb4, Med31, 4930563E22Rik, ENSMUSG00000088747, Smtnl2, Mybbp1a, Ube2g1, Ankfy1, Zzef1, Cyb5d2, ENSMUSG00000105756, Pafah1b1, Mnt, Tsr1, Mir132, Mir212, 1700016P03Rik, Mir3971, Inpp5k, ENSMUSG00000087059, Rflnb, Glod4,
Mrm3, Timm22, Gosr1, Abhd15, Trp53i13, Taok1, Nufip2, Myo18a, Fam222b, Rab34, Supt6, Sdf2, Pigs, Slc46a1, Poldip2, Vma12, Ift20, Tnfaip1, Gm17235, Ccnq, Lgals9, ENSMUSG00000055072, ENSMUSG00000084969, Gm24454, Adap2,
5730455P16Rik, Zfp207, Lig3, Gm11423, Slfn5, Ap2b1, Mmp28, Taf15, Heatr6, Hnf1b, ENSMUSG00000085235, Ddx52, Gm11437, Znhit3, Chct1, ENSMUSG00000087779, Bcas3os1, Brip1, Brip1os, Ints2, Rnft1, Vmp1, Ptrh2, Gm22883, Lpo,
Gm11494, Gm45883, Smim36, Mmd, Cox11, Stxbp4, Tom1l1, Luc7l3, Mycbpap, Rsad1, Lrrc59, Xylt2, Gm11542, ENSMUSG00000089404, Ppp1r9b, Pdk2, Phospho1, ENSMUSG00000085578, 4833417C18Rik, Snf8, Ube2z, Atp5mc1, Hoxb3os, Cdk5rap3, D030028A08Rik,
Pnpo, ENSMUSG00000081860, Kpnb1, Gm11594, Arhgap23, Srcin1, Cisd3, Pcgf2, Fbxl20, ENSMUSG00000084457, Ppp1r1b, Stard3, 1700003D09Rik, Erbb2, Nr1d1, Krt222, A830036E02Rik, Krtap9-3, Krtap16-1, Gm20394, Hap1, Klhl11, Dhx58, Rab5c, Stat5a,
Atp6v0a1, Retreg3, Tubg1, Ezh1, Coa3, Cntd1, Brca1, Arl4d, Meox1, Hrob, Atxn7l3, Rundc3a, ENSMUSG00000092641, Gm11627, Gjc1, Nmt1, Nsf, Arf2, ENSMUSG00000081513, Tanc2, Ace3, Dcaf7, Strada, Tex2, ENSMUSG00000088400,
Polg2, 1810010H24Rik, Bptf, Nol11, Cacng4, ENSMUSG00000087184, Apoh, Axin2, ENSMUSG00000099630, Gna13, Gm11696, Arsg, Cpsf4l, Cd300a, Nherf1, Cdr2l, Mrpl58, Kctd2, Atp5pd, Nt5c, Slc25a19, Mir5621, Tsen54, Unc13d, Fbf1,
Evpl, Srp68, Rnf157, Rpl36-ps1, Aanat, ENSMUSG00000078586, Srsf2, Gm16045, Gm34418, Tnrc6c, Tmc6, Gm11724, Syngr2, Gm20708, Afmid, Tk1, Birc5, Tha1, Cant1, Gm11748, ENSMUSG00000085548, Gm11766, Slc38a10, ENSMUSG00000085636, Bahcc1,
ENSMUSG00000085501, P4hb, Cenpx, Lrrc45, Rac3, Gm11773, Ccdc57, Slc16a3, Sectm1b, Uts2r, Rab10, Dtnb, Dnajc27, Cenpo, Ptrhd1, Ncoa1, Atad2b, ENSMUSG00000112723, Slc7a15, Pum2, Matn3, Gm48793, Kcns3, Gm47833, Ntsr2,
Odc1, Gm22748, ENSMUSG00000069755, 3110053B16Rik, Asap2, Iah1, Grhl1, Id2, ENSMUSG00000113669, Gm47713, ENSMUSG00000094002, Rps7, Eipr1, C630031E19Rik, Sh3yl1, Acp1, Fam110c, Cbll1, Gm29541, Slc26a4, Hbp1, Prkar2b, Pik3cg, Gm47948, Tspan13,
Bzw2, Ankmy2, Arl4aos, Dnajb9, Mir5627, 1810007C17Rik, G2e3, Scfd1, Hectd1, Arhgap5, Egln3, Eapp, ENSMUSG00000096349, ENSMUSG00000112348, Foxa1, Gm47617, Gm46329, Fkbp3, Fancm, Gm47870, Gm31447, Klhdc1, L2hgdh, Dmac2l, Sav1,
Nin, Pygl, F730035M05Rik, ENSMUSG00000114005, Actr10, Arid4a, 3110056K07Rik, Timm9, 2700049A03Rik, Dact1, 4930404H11Rik, Lrrc9, Ppm1a, Six1, Six4, D830013O20Rik, Prkch, Snapc1, Wdr89, Esr2, AI463170, Fntb, Max, Fut8, ENSMUSG00000112150,
Tmem229b, Arg2, ENSMUSG00000111933, Gm47767, Actn1, Gm47766, Gm30025, Exd2, Gm47874, ENSMUSG00000044062, Plekhd1, Smoc1, ENSMUSG00000102029, Dcaf4, Rbm25, Psen1, Numb, Riox1, Rnf113a2, Gm17139, Fcf1, Arel1, Vash1, Gstz1, Pomt2,
Ahsa1, Vipas39, ENSMUSG00000106561, Slirp, ENSMUSG00000079036, Snw1, Adck1, Gm5655, Gm18827, Gtf2a1, ENSMUSG00000113196, Ttc8, Calm1, Rps6ka5, Ppp4r3a, D130020L05Rik, Trip11, ENSMUSG00000093579, Golga5, Gm37019, Otub2, Ddx24, Serpina9, Serpina3h, Serpina3m,
Serpina3n, Clmn, Tunar, Hhipl1, Cyp46a1, Yy1, Gm34220, Slc25a47, Gm3379, 3110009F21Rik, Ppp2r5c, Gm19605, ENSMUSG00000113361, Dync1h1, Gm35558, Hsp90aa1, Ankrd9, Tnfaip2, Klc1, Zfyve21, Xrcc3, ENSMUSG00000113926, Mir3073a, Mir3073b, Siva1,
Zbtb42, ENSMUSG00000103898, Clba1, Cdca4, Brf1, Pacs2, ENSMUSG00000094951, ENSMUSG00000095429, ENSMUSG00000095210, Gm48620, Dync2i1, Sp4, ENSMUSG00000113633, Sp8, Macc1, Gm4900, Gdi2, Tasor2, Akr1c14, Akr1c21, Gm47450, Zmynd11, Lgals8, Gm30239, Gm18262,
Lyst, Ggps1, Arid4b, Vps41, Trgv1, Epdr1, Zkscan3, Pgbd1, ENSMUSG00000085788, Nkapl, Or2w2, H2ac13, H2bc13, H3c10, ENSMUSG00000105014, H4c11, ENSMUSG00000085331, H4c9, Abt1, C230035I16Rik, Hfe, H4c2, ENSMUSG00000075029, H4c1, Gm11343,
Carmil1, Acot13, Tdp2, Dcdc2a, E2f3, Dusp22, ENSMUSG00000084175, Foxq1, Wrnip1, D930007J09Rik, Serpinb9c, Gm17084, Tubb2a, Psmg4, Gm47150, Eci3, Gm40910, Gm47217, Fars2, Lyrm4, ENSMUSG00000114665, ENSMUSG00000114800, ENSMUSG00000114525, Eef1e1, Pak1ip1,
A730081D07Rik, Rps17-ps1, ENSMUSG00000114247, Gfod1, Sirt5, Nol7, Gm33195, Gm33630, Jarid2, Mylip, Gmpr, Fam8a1, Nup153, Kif13a, Dek, ENSMUSG00000114681, A330048O09Rik, Ptpdc1, Ippk, Iars1, Cks2, Secisbp2, Gadd45g, Auh, Msx2,
ENSMUSG00000113329, 4833439L19Rik, Cltb, Faf2, 5330429C05Rik, Zfp346, Fgfr4, Nsd1, Mxd3, Rgs14, Slc34a1, Ddx41, ENSMUSG00000114633, Macroh2a1, Fbxl21, Klhl3, 1700066J03Rik, Idnk, Gm48295, Gkap1, ENSMUSG00000114234, Ntrk2, Naa35, Tut7, ENSMUSG00000114354,
A530065N20Rik, Gas1, Gm48488, ENSMUSG00000114452, ENSMUSG00000080666, ENSMUSG00000076246, Zfp935, Gm47585, Ptch1, ENSMUSG00000102282, Slc35d2, Zfp367, Gm47513, Habp4, Cdc14b, 1810034E14Rik, Prxl2c, ENSMUSG00000110393, Zfp369, Gm17938, Rsl1, Zfp595, Gm17039, Gm28044, Zfp953,
Zfp459, Zfp874a, Gm38307, Zfp874b, ENSMUSG00000044081, Zfp493, Tent4a, Srd5a1, Nsun2, Ice1, Tert, Slc12a7, Exoc3, Pdcd6, Sdha, Ccdc127, Zfp72, ENSMUSG00000112964, Gm47467, Gm46430, ENSMUSG00000114125, Rfesd, Gpr150, Slf1, 2210408I21Rik,
Nr2f1, Gm46388, Arrdc3, ENSMUSG00000089827, Lysmd3, Mef2c, Gm17750, Tmem161b, A230107N01Rik, Rasa1, Msh3, Dhfr, Serinc5, Mtx3, Cmya5, Jmy, Bhmt, Arsb, Gm47210, Scamp1, Gm32351, Pde8b, Aggf1, Crhbp, S100z,
Iqgap2, Polk, Cert1, Gm48133, Hmgcr, Arhgef28, ENSMUSG00000092116, Tnpo1, Map1b, Gm26559, Mast4, Trappc13, Trim23, Shld3, Cwc27, Srek1ip1, Rgs7bp, Dimt1, Gm48684, Ercc8, Ndufaf2, Elovl7, Plk2, Gm48534, ENSMUSG00000114307,
Gm38397, Setd9-ps, Gm48879, Slc38a9, Ccno, Gm9848, Gm47426, ENSMUSG00000093072, Mocs2, Pelo, Gm10734, Gm17509, Paip1, Tmem267, 3110070M22Rik, Tcstv1a, Tcstv2c, D830030K20Rik, ENSMUSG00000091563, Gm9602, ENSMUSG00000090707, Gm8356, ENSMUSG00000091400, ENSMUSG00000091325, ENSMUSG00000094706,
ENSMUSG00000072723, Gm26661, Rpp14, Cfap20dc, 4930455B14Rik, Fhit, Il3ra, Gm19018, Slc4a7, Nek10, Gm47794, Top2b, Gm48163, Rarb, ENSMUSG00000083606, Gm2237, Saysd1, Anxa7, Synpo2l, ENSMUSG00000095087, Zswim8, Ap3m1, Adk, Kat6b, Dusp29,
Comtd1, A430057M04Rik, Gm5670, Polr3a, ENSMUSG00000114288, Gm47920, Mir3075, ENSMUSG00000104183, Tasor, Erc2, ENSMUSG00000109849, Wnt5a, Gm48004, Cacna2d3, Itih3, Nisch, Sema3g, Bap1, Phf7, ENSMUSG00000115311, Gm49252, Gm23946, Timm23, Parg, Ercc6,
Fam170b, Gm49032, Ccser2, Ghitm, Psmc6, 4930527F14Rik, Gm41144, Ddhd1, Mir5131, Fbxo34, Gm35360, ENSMUSG00000115060, 4933429O19Rik, Ap5m1, Exoc5, Gm48935, Gm37194, Gm18762, Gm48938, Tep1, Gm26782, Osgep, Apex1, Rnase11, Rnase4,
Eddm3b, Rnase1, Ndrg2, Gm49086, Gm49256, Gm49258, Rpgrip1, Supt16, ENSMUSG00000097533, Gm43766, Mettl3, Dad1, Abhd4, Gm3945, Lrp10, ENSMUSG00000115767, Ajuba, ENSMUSG00000064742, Cdh24, Gm17606, Ppp1r3e, Bcl2l2, Gm20521, Slc22a17, Myh7,
Zfhx2, Thtpa, Ap1g2, Gm49021, Gm8894, Dhrs4, Emc9, Irf9, Gm49299, Mdp1, Gmpr2, Nedd8, Tgm1, Nynrin, Atp12a, Mphosph8, Btf3-ps18, Gm16973, Gm8971, Eef1akmt1, 1700039M10Rik, Zdhhc20, Micu2, ENSMUSG00000097303, Gm18080,
Rcbtb1, Phf11d, ENSMUSG00000101797, C1qtnf9, Mipep, Mipepos, Tnfrsf19, ENSMUSG00000114642, Kpna3, Dleu2, ENSMUSG00000102151, ENSMUSG00000084465, Mtmr9, Pinx1, Hmbox1, Ints9, Zfp395, Scara5, Pbk, Mir6950, Rhobtb2, Gm49288, ENSMUSG00000058745, ENSMUSG00000088717, Phyhip,
Dmtn, Xpo7, Fndc3a, Rcbtb2, Rb1, Med4, Gpalpp1, Nufip1, Akap11, Kbtbd7, Kbtbd6, Cnmd, Gm9748, Gm49542, Pibf1, Dis3, Gm41231, Commd6, ENSMUSG00000053821, Cln5, Mycbp2, Obi1, Slitrk6, Mir17hg, Tgds,
Abcc4, Cldn10, Uggt2, Gm16835, Hs6st3, Ubac2, ENSMUSG00000102112, Clybl, ENSMUSG00000100585, ENSMUSG00000095311, Pcca, Gm54621, Tmtc4, Rimoc1, Gm2093, Plcxd3, Prkaa1, Osmr, Wdr70, Nup155, Nadk2, Skp2, Ugt3a2, Ugt3a1, Brix1,
Rad1, Rai14, 4930556M19Rik, Gm29742, Amacr, Npr3, Gm5144, Zfr, Drosha, 6030458C11Rik, Myo10, Ank, Otulinl, Trio, Ankrd33b, Gm49300, Ropn1l, Gm49208, Cmbl, Cct5, Atpsckmt, Tspyl5, Laptm4b, Rida, Pop1,
Nipal2, Stk3, Polr2k, Rnf19a, ENSMUSG00000115715, Gm34150, Zfp706, Gm26766, Gm16136, Ncald, Gm49077, Atp6v1c1, Cthrc1, Slc25a32, Dcaf13, Rims2, ENSMUSG00000097232, Eif3e, Sybu, Eif3h, Rad21, ENSMUSG00000072584, Mal2, Ccn3, Gm26684,
Mtbp, Mrpl13, Has2os, Slc22a22, Anxa13, Tmem65, Trib1, Gm19510, Pvt1, ENSMUSG00000098998, ENSMUSG00000098308, Cyrib, Efr3a, Gm27153, Phf20l1, Ndrg1, ENSMUSG00000091412, Peg13, Chrac1, Ago2, Ptk2, Gm49066, Dennd3, Slc45a4, Arc,
4933427E11Rik, Jrk, Psca, Gm28976, Gm17189, ENSMUSG00000116380, Ly6e, ENSMUSG00000101132, Gm37042, Gm28069, 9030619P08Rik, Zc3h3, Tigd5, Zfp623, Scrib, Puf60, Parp10, Grina, Mir6953, Gpaa1, Hgh1, Mroh1, Scrt1, Cpsf1, Kifc2,
Zftraf1, Lrrc14, Recql4, C030006K11Rik, Commd5, Rpl8, 1110038F14Rik, Gm36245, Eif3d, Ift27, Gm49694, Tst, Mpst, ENSMUSG00000115854, Tmprss6, Mir6956, H1f0, Gm49544, Baiap2l2, Pla2g6, Tmem184b, Josd1, Dnal4, Mief1, Rps19bp1,
A430088P11Rik, Adsl, Gm31462, Slc25a17, Rangap1, Tef, Aco2, Phf5a, Ccdc134, Srebf2, Cenpm, Cyp2d22, Gm49419, Cyb5r3, Gm49463, Scube1, Arhgap8, Gm20556, Mirlet7c-2, Celsr1, Zbed4, Panx2, Hdac10, Alg10, Mir7648,
Abcd2, Gm15381, Pdzrn4, Prickle1, ENSMUSG00000116237, Adamts20, Ano6, ENSMUSG00000097643, Gm49173, 4833422M21Rik, Arid2, Rpap3, Slc48a1, Vdr, Senp1, ENSMUSG00000097150, Gm29331, Adcy6, Prkag1, Rhebl1, Gm49442, Dhh, 4930578M01Rik, Troap, Gm34284,
Kcnh3, Tmbim6, Larp4, Letmd1, ENSMUSG00000097827, Slc4a8, Fignl2, Ankrd33, Krt7, Gm671, Gm49423, Krt4, Krt79, Spryd3, Rarg, Aaas, Gm36246, Gm24128, Prr13, Gm10337, Tarbp2, ENSMUSG00000052414, Atf7, Cmarr, Zfp263,
Naa60, ENSMUSG00000005983, Ift38, ENSMUSG00000103481, Crebbp, Adcy9, Gm15885, Dnaja3, Gm15835, Cdip1, Ubald1, Nudt16l1, Gm16861, Anks3, Dnaaf8, Smim22, Gm42477, Glyr1, Ubn1, Nagpa, Gm41414, Mettl22, Emp2, Tekt5, Litaf,
ENSMUSG00000076258, Rsl1d1, 2610020C07Rik, Gspt1, Mir1945, Cpped1, Ercc4, ENSMUSG00000109857, Parn, Ntan1, ENSMUSG00000099314, Mpv17l, Cep20, Abcc1, Prkdc, Mcm4, Spidr, Yars2, Fgd4, Ppm1f, Ppil2, 2610318N02Rik, Mir130b, Mir301b, Ccdc116,
Ydjc, Hic2, Gm49573, Alg3, Eef1akmt4, Eef1ece2, Psmd2, Fam131a, Clcn2, Polr2h, Gm22741, 2510009E07Rik, Map3k13, Senp2, Etv5, Dnajb11, Tbccd1, Eif4a2, ENSMUSG00000084439, Rtp1, Bcl6, Gm37419, Lpp, Mir690, Atp13a4,
Gm1968, Hes1, Fam43a, Acap2, ENSMUSG00000116793, Senp5, Pak2, Pigx, Cep19, Nrros, Ubxn7, Tm4sf19, Pcyt1a, ENSMUSG00000116714, Slc51a, Tfrc, Iqcg, Rpl35a, Osbpl11, Snx4, Zfp148, Umps, Gm15829, E130310I04Rik, Mylk,
Hacd2, ENSMUSG00000116840, Slc49a4, Wdr5b, Fam162a, Mix23, Polq, Hgd, Ndufb4, Lrrc58, Cd80, Timmdc1, Tmem39a, Arhgap31, Gm15575, Upk1b, Igsf11, ENSMUSG00000098472, 4932412D23Rik, Gm19522, Naa50, Atp6v1a, Spice1, Cfap44, Gtpbp8,
ENSMUSG00000116911, BC016579, Abhd10, 1700026J12Rik, ENSMUSG00000022639, Cblb, Alcam, Gm25723, Zbtb11, ENSMUSG00000102101, Gm22422, Trmt10c, Tmem45a, Gm15839, Dcbld2, ENSMUSG00000086827, Gm49701, Cpox, Cldnd1, Crybg3, Arl6, 4930547E14Rik, Arl13b, Zfp654, Cggbp1,
Gbe1, Gm49678, Rbm11, Hspa13, Gm45029, Mir99ahg, D16Ertd472e, Chodl, Mrpl39, Adamts1, Gm38477, Hemk2, Ltn1, Krtap11-1, Tiam1, Il10rb, Dnajc28, Son, Gart, Itsn1, Cryzl1, Mrps6, Slc5a3, Gm49711, Runx1,
Gm49961, Cbr3, Chaf1b, Gm49618, Lca5l, Bace2, ENSMUSG00000088269, Prdm15, A630089N07Rik, Gm21926, Gm7043, Tmem242, Zdhhc14, Synj2, Serac1, Gtf2h5, Tulp4, Gm29719, Ezr, ENSMUSG00000116644, Qki, Prkn, Pacrg, Agpat4, Gm49962,
Map3k4, 4732491K20Rik, Mrpl18, Tcp1, Wtap, Afdn, ENSMUSG00000089883, Wdr27, 1600012H06Rik, Rgmb, Riok2, Gm53028, Vmn1r-ps140, Zfp760, Zfp229, Zfp945, Zfp40, Zfp213, Bicdl2, Gm53023, 9530082P21Rik, Sbp, Tbc1d24, Rnps1, D330041H03Rik,
Eci1, Pgp, Mlst8, Traf7, Snord60, Rab26os, Rab26, ENSMUSG00000117423, Tbl3, Meiob, Ccdc154, Ube2i, ENSMUSG00000117437, 4930541O19Rik, Gm50312, Stub1, Wdr90, Neurl1b, Kifc5b, Zbtb9, Gm50253, Gm26724, Lemd2, ENSMUSG00000087693, Mtch1,
Pim1, Zfand3, Gm50019, ENSMUSG00000117962, ENSMUSG00000103207, Gm15318, Slc37a1, Pde9a, Wdr4, Gm50103, Cryaa, Gm50222, Gm49999, Gm26549, Zfp811, Gm26693, Gm20507, Notch4, Ppt2, Gm20460, Slc44a4, Snord52, Tnf, 4833427F10Rik, Dhx16,
ENSMUSG00000106106, ENSMUSG00000117215, Cenpq, Mmut, Tnfrsf21, ENSMUSG00000117011, Adgrf1, Runx2, ENSMUSG00000073394, 4930564C03Rik, Cdc5l, B230354K17Rik, Mymx, Mrpl14, Tmem63b, 1600014C23Rik, Mrps18a, Gtpbp2, Abcc10, Slc22a7, Ttbk1, Dnph1, Srf, Mrpl2, Pex39,
AI661453, Usp49, Tfeb, Foxp4, ENSMUSG00000084288, ENSMUSG00000117009, Sgo1, Sult1c2, Stap2, Mpnd, ENSMUSG00000106418, Mir7b, A230051N06Rik, Fem1a, Plin3, Tincr, Safb2, Safb, Micos13, Catsperd, Lonp1, Ranbp3, Ndufa11, Vmac, Mllt1,
Dennd1c, Trip10, Nudt12, Fer, A930002H24Rik, Gm17133, Twsg1, Mtcl1, Gm49937, Gm36201, Zbtb14, Akain1, ENSMUSG00000096988, Ndc80, Mettl4-ps1, Spdyaos, Alk, ENSMUSG00000090168, Ehd3, Gm49882, Yipf4, Ttc27, Gm50029, Crim1, ENSMUSG00000117648,
Heatr5b, Gpatch11, Prkd3, Gm17315, Cyp1b1, Gm37555, Gm49985, ENSMUSG00000117518, Hnrnpll, Arhgef33, Gm10190, Sos1, Map4k3, ENSMUSG00000054957, Cox7a2l, ENSMUSG00000117442, Zfp36l2, Thada, Abcg8, Abcg5, Lrpprc, Srbd1, Prkce, ENSMUSG00000117361, Epcam,
Msh2, Msh6, Foxn2, Ppp1r21, Crem, Gm6225, Cul2, Arhgap12, Epc1, Mir1893, Gm28529, Rab18, Gm18763, Fzd8, Ccny, Colec12, Gm19052, Esco1, Abhd3, 4930563E18Rik, Mib1, Mir1901, ENSMUSG00000097440, Gm49968, Gprasp3,
Aqp4, Dsg2, Ttr, Gm16090, Rnf125, Klhl14, 4930426D05Rik, Asxl3, Mapre2, Zfp24, Gm7701, Gm38410, Fhod3, ENSMUSG00000054745, Tpgs2, AW554918, Sap130, Ammecr1l, Wdr33, Map3k2, Ercc3, Bin1, ENSMUSG00000097413, ENSMUSG00000117730, Pkd2l2,
Brd8, Kif20a, Fam53c, Kdm3b, Etf1, Dnajc18, Smim33, Sting1, Ankhd1, Cd14, Hars1, Hars2, Taf7, Diaph1, Pcdh1, ENSMUSG00000089983, Gm23205, Gnpda1, Gm50344, Gm5820, Gm15336, Prelid2, ENSMUSG00000034339, Rbm27, Gm4013,
Tcerg1, Spink1, Spinkl, Gm10542, Kcnn2, ENSMUSG00000118074, Ccdc112, ENSMUSG00000046487, Fem1c, Ticam2, ENSMUSG00000117411, Sema6a, Dtwd2, Gm16283, Dmxl1, ENSMUSG00000086600, Srfbp1, Csnk1g3, Lmnb1, Marchf3, C330018D20Rik, Megf10, Prrc1, 2210409D07Rik, Slc12a2,
Synpo, Ppargc1b, ENSMUSG00000097324, Pcyox1l, Grpel2, 1500015A07Rik, Sh3tc2, Spink13, Txnl1, Fech, Nars1, Atp8b1, Gm50368, Oacyl, Gm50142, Ccbe1, Gm9926, Mppe1, Impa2, B430212C06Rik, Prelid3a, Seh1l, Gm26910, Cep192, 4930549G23Rik,
Ldlrad4, ENSMUSG00000088659, Poli, Mbd2, Mex3c, Cxxc1, Mbd1, Myo5b, Ctif, ENSMUSG00000118294, Ier3ip1, ENSMUSG00000117732, Ark2n, ENSMUSG00000056682, ENSMUSG00000087838, Gm50195, Adnp2, Naa12, Txnl4a, Hsbp1l1, Slc66a2, Gm50209, Zfp516, Gm50416, Zfp407,
Cyb5a, ENSMUSG00000089744, Timm21, Fbxo15, Gm7798, Mrpl21, Ighmbp2, Tesmin, Ppp6r3, ENSMUSG00000117739, Kmt5b, ENSMUSG00000082848, Aldh3b2, Ndufv1, Gm50152, Syt12, Pcx, Rce1, Rbm4, Gm21844, Ctsf, Actn3, Zdhhc24, Dpp3, Slc29a2,
Yif1a, Rab1b, Pacs1, Eif1ad, Banf1, Sart1, ENSMUSG00000117959, Drap1, AI837181, Efemp2, Sipa1, Znrd2, Gm50387, ENSMUSG00000098543, ENSMUSG00000098974, ENSMUSG00000098986, Tigd3, Gm10814, Sac3d1, Arl2, Ppp2r5b, Map4k2, Nrxn2, Gm14965, Gm14968,
Prdx5, Macrod1, Naa40, Mark2, Rtn3, Plaat3, ENSMUSG00000118280, Gm25894, Wdr74, Stx5a, Mir6992, Nxf1, Tmem179b, Zbtb3, Tut1, Asrgl1, ENSMUSG00000024658, Incenp, ENSMUSG00000118100, Rab3il1, Best1, Fads2, ENSMUSG00000117700, ENSMUSG00000064032, ENSMUSG00000118330,
Dagla, Tmem138, Cyb561a3, Cd5, Tmem109, Mrpl16, Keg1, Tle4, Cep78, C130060C02Rik, Gnaq, Gna14, ENSMUSG00000118047, Cemip2, Entrep1, Tjp2, Fxn, Tmem252, Zng1, Dock8, Smarca2, Gm20407, Mir101b, Plgrkt, Ric1,
A930007I19Rik, Ermp1, ENSMUSG00000093236, Gm50210, Minpp1, Gm54639, ENSMUSG00000117664, Fas, Lipa, Ifit2, Ifit1bl1, Gm50116, Mir107, Pank1, Gm47735, Tnks2, Btaf1, Marchf5, 1700122C19Rik, Cep55, ENSMUSG00000069554, Ffar4, Lgi1, ENSMUSG00000118335, Slc35g1,
Cyp2c38, Cyp2c70, ENSMUSG00000117785, Cc2d2b, Tm9sf3, Pik3ap1, Hoga1, Avpi1, Loxl4, ENSMUSG00000118354, ENSMUSG00000118236, Slc25a28, BC037704, Cutc, Cox15, Cpn1, Chuk, Gm6951, Scd2, Scd4, Scd1, ENSMUSG00000117796, Gm20538, Ndufb8, Slf2,
Lzts2, Lbx1, ENSMUSG00000114673, Fgf8, Npm3, Gm15491, Nolc1, Gbf1, Fbxl15, Cuedc2, Trim8, Arl3, Sfxn2, Borcs7, Cnnm2, Gm30381, Mxi1, Smndc1, ENSMUSG00000117768, ENSMUSG00000097636, Smc3, Gm16298, Gpam, ENSMUSG00000118099, Acsl5,
Tcf7l2, ENSMUSG00000099746, Gm50100, Tdrd1, Pnliprp1, Gm50440, Emx2, Emx2os, 2700089I24Rik, Eif3a, Dennd10, Prpf18, Sephs1, ENSMUSG00000086670, Mcm10, ENSMUSG00000086430, Optn, ENSMUSG00000081005, Nudt5, Cdc123, Sec61a2, ENSMUSG00000085818, A230108P19Rik, Celf2, Ankrd16,
Itga8, E030013I19Rik, Mindy3, Trdmt1, St8sia6, Plxdc2, Dnajc1, Gm13346, Acbd5, Gm13415, Mrpl41, Pnpla7, Nsmf, ENSMUSG00000092845, Nelfb, Ndor1, Tmem203, Anapc2, Ssna1, Tmem210, Lrrc26, Grin1os, Paxx, Rabl6, Fcna,
Obp2a, Tmem250, Snapc4, Gm13563, Snora17, Snhg7os, Surf1, Surf4, Stkld1, Adamtsl2, Fam163b, Sardh, AA645442, Brd3, Rxra, Med27, Rapgef1, ENSMUSG00000048316, Urm1, Tbc1d13, Kyat1, Lrrc8a, ENSMUSG00000100747, Nup188, Dolk,
Dolpp1, Crat, Mir3089, Ntmt1, Ptges, Tor1a, Gm13442, Plpp7, Golga2, Swi5, Slc25a25, Naif1, Mir2861, Mir3960, Tor2a, Lrsam1, Rpl12, Snora65, Angptl2, Ralgps1, Pbx3, Mapkap1, Hspa5, Phf19, Gm24905,
Cntrl, Ttll11, Pdcl, Rc3h2, Zbtb6, Rabgap1, Zbtb26, Strbp, Gm27197, Nr6a1, ENSMUSG00000083866, Epc2, Lypd6b, ENSMUSG00000085357, Nmi, Tnfaip6, Stam2, Arl6ip6, Prpf40a, Gpd2, ENSMUSG00000054181, ENSMUSG00000110205, Acvr1, Gm13572, Galnt3,
Gm28638, Gm13616, Ttc21b, Scn1a, ENSMUSG00000085386, Gm13613, Bbs5, Ppig, Mettl5, ENSMUSG00000085735, Dcaf17, Mettl8, Pdk1, Rpl36a-ps4, Cdca7, Sp9, Scrn3, Cirsr, Gm13703, Chrna1os, Chn1os3, Gm13652, Hnrnpa3, Gm24574, Gm13670,
Pde11a, Rbm45, ENSMUSG00000092825, Plekha3, Zfp385b, Cwc22, Pde1a, Nckap1, Zc3h15, ENSMUSG00000081801, Selenoh, Zdhhc5, ENSMUSG00000097187, Or4p4, Ptprj, ENSMUSG00000085471, Kbtbd4, Ndufs3, Celf1, Slc39a13, Ckap5, Mdk, Gm9821, Mir6999, Mapk8ip1,
Prdm11, Ext2, Accs, Iftap, Traf6, Ldlrad3, Trim44, Depdc7, Qser1, Eif3m, Gm11060, Wt1, Pax6os1, Lin7c, Ccdc34, ENSMUSG00000082512, Fibin, Gm13961, Nop10, ENSMUSG00000096764, ENSMUSG00000077705, Fmn1, ENSMUSG00000085448, Aqr, Dph6,
Gm13972, Gm13975, Gm13973, Cdin1, Gm13977, D330050G23Rik, Gm13986, Fsip1, Gpr176, Bmf, Disp2, Knstrn, Ccdc32, Rpusd2, Dnajc17, Zfyve19, Spint1, Vps18, Chp1, Exd1, Rtf1, Sptbn5, Capn3, Zfp106, Haus2,
Lrrc57, Stard9, Tmem62, ENSMUSG00000105465, Tubgcp4, Zscan29, Pdia3, Catsper2, Wdr76, Mfap1a, Frmd5, Ctdspl2, Mageb3, Coxfa4l3, Bloc1s6, Bloc1s6os, Shc4, Eid1, Secisbp2l, Cops2, Galk2, Dtwd1, Fam227b, Gm17555, Slc27a2,
Usp8, Stard7, ENSMUSG00000103957, Fahd2a, Mrps5, Mall, Mtln, Mertk, Zc3h8, Polr1b, Stk35, Idh3b, Vps16, Pced1a, Ptpra, Siglec1, Cenpb, Gm14282, Gm14281, Slc23a2, Gm14051, Tmem230, Pcna, ENSMUSG00000087377, Cds2,
Shld1, Fermt1, Gm14209, Gm36967, Jag1, Gm14071, Macrod2, Polr3f, Dzank1, Smim26, Naa20, Crnkl1, Cfap61, Ralgapa2, Xrn2, Pax1, Gzf1, Napb, Gm38221, Nanp, Defb28, ENSMUSG00000084935, Gm17416, H13, Id1,
Hck, Dnmt3b, Efcab8, Cdk5rap1, Snta1, Pxmp4, Rpl5-ps2, Raly, a, Pigu, Mir695, Ncoa6, Uqcc1, Cep250, Ergic3, Gm14224, Dlgap4, 4930405A21Rik, Tgif2, 5730471H19Rik, Gm37790, Ndrg3, Rbl1, Manbal, Tgm2,
Snhg17, Dhx35, Mafb, Gm14221, Top1, Sgk2, Fitm2, Wfdc15b, Svs3b, ENSMUSG00000083740, ENSMUSG00000085129, Cse1l, Slc9a8, Spata2, Cebpb, A530013C23Rik, ENSMUSG00000087684, Pard6b, Gm52960, Mocs3, Dpm1, ENSMUSG00000093752, Kcng1, Gm22704, Gm14250,
Zfp217, ENSMUSG00000084013, Mims2, Aurka, Cstf1, Rae1, ENSMUSG00000087382, Ankrd60, Npepl1, Nelfcd, Prelid3b, Edn3, Sycp2, 4930591A17Rik, Mtg2, Osbpl2, Rbbp8nl, Slco4a1, Ogfr, Nkain4, Gm14341, Kcnq2, Srms, Fndc11, Helz2,
Gmeb2, Samd10, Prpf6, Tcea2, ENSMUSG00000082786, Polr3k, Pex2, Zc2hc1a, Il7, Stmn2, Mrps28, Zbtb10, ENSMUSG00000088004, Fabp5, Gm37421, ENSMUSG00000104092, Zfand1, Ca13, Ca2, A930001A20Rik, Gm7132, Mtfr1, Gm18864, Gm43672, ENSMUSG00000103293
